Organism: Homo sapiens
Source: Enrichr library Rummagene transcription factors
Set type: gene sets mined from supplementary tables of open-access papers
Resource: https://rummagene.com/

Genes (1044):
SEMA6D, CTAGE1, HSPA2, WDR25, USP54, SCMH1, JPH1, CAPN13, ZNF292, PAPPA2, TXNL1, ARHGEF3, ARHGAP28, ADAMTS5, CABLES1, FAM162A, CATSPERB, SLC6A13, EPB41L5, LONRF2, HBP1, NR3C2, RNF24, SNRK, CCDC180,
EDEM1, SNX2, PZP, SP8, SUPT3H, BSN, GCLM, PUM3, IER3, ABCA4, NDUFAF3, TFF1, BAG1, NRL, TYW2, AGR2, IQSEC1, OCLN, XDH, CXCL17, GSDMC, DNAJC12, RHOBTB2, KDM4A, KIAA0319L,
TMC1, FOXN3, AKR1C2, EFNB2, ATF3, ZNF608, MEF2D, GOLPH3L, ATXN7, RBM47, PNRC1, CHRNA7, BPIFB1, TCF24, IMPG1, ZC3H6, SETBP1, SACK1A, CFAP43, MAGIX, WASL, FAM120C, DOCK4, PPP1R11, SESTD1,
DNAJC6, IGFL3, SPINK1, COL9A2, FAAH, TENM4, GBP1, FMOD, KIF13B, NEK9, SORBS3, PPP1R15B, DDIT4, SLC60A1, ENAH, RILP, AKR1C1, EPM2AIP1, MANF, CC2D1B, GPRC5A, SPRY3, CREB3L1, TMEM232, LDB3,
GSTA2, C4BPA, WNT5A, IL1R1, PBX4, ZNF251, PAX8, METTL18, CPNE8, SPIRE1, SMIM14, CLMN, SYT16, TC2N, PNPLA1, GALM, CYP3A43, CRYZ, SNTB1, CHAC1, ME1, TMEM87A, CTAGE4, FRAT1, AMN1,
ASMT, CHN1, RHOU, HOXB6, BMP4, FGD3, RPL32, P3H2, ASPH, WNK3, SULT2B1, MEGF9, NUP88, KCNU1, GPAT3, MIPOL1, PTX3, KCNH5, ALDH1A2, MUC4, RIT1, CLYBL, PCDH17, ELFN2, VTCN1,
CPED1, PDE7B, ACTG2, ALDH1L1, EEPD1, SOCS3, STRA6, ADGRF1, DCAF1, DUSP1, MUC3B, COL24A1, TTC39B, GDF15, CCSER1, MTFR1, LRRC37A, ATP8B1, SAYSD1, PRKN, ZFAND3, TNFRSF10B, PDE7A, MRPS15, MRPS28,
MMD, PIEZO2, TEF, STEAP1B, KLHL29, TMEM205, SNRPN, ENTPD5, ETFBKMT, NRSN2, NUTM2A, TXNRD1, DCAF11, RAB8B, TEX35, CAAP1, FYCO1, MLPH, CD2AP, BACH2, POU3F2, SKOR1, MYLK, HHEX, STIMATE,
CCDC57, MLLT3, CADPS2, PCDH18, CDK16, AKR1C4, HGFAC, NKAIN1, MB21D2, HYKK, GCNT3, IFRD1, SOX2, SLC27A2, XRN1, NRG3, RARB, ERN2, STXBP5, PRDX1, PABPC3, GLUL, UGP2, EPHA10, GAB4,
SYT9, TUBB6, IP6K3, TMC5, HMBOX1, MYRFL, PYGO1, CPEB2, ATP2B1, ABCB11, BPIFA2, GTF2IRD2B, PER2, ATXN1, FBXO9, TBL1X, CLK1, PRR3, BIRC3, SFMBT2, ZHX2, PIP5K1B, ITGBL1, HERC1, HECTD1,
CCN3, HS3ST5, KHDRBS3, DR1, BTG2, ARFGEF3, ADCY2, SLC25A25, FBXO10, GPR37, MAF1, TM4SF1, CLDN3, B4GALNT3, SESN2, NUTM2D, LURAP1L, GRAMD4, MFSD6L, C2CD4A, TRPM8, WDSUB1, TSPAN5, WDR89, B4GALNT2,
TNK2, SERPINB1, GPRC5C, EPB41, FOXA1, GATA6, SLC6A9, RB1CC1, KLF2, CTSH, ITPK1, RNASE6, CMC2, CRHR1, BMPR1B, LRRC2, CERK, STK39, TBC1D5, ROBO1, TBL1Y, MYO18B, DNAJB9, INSIG1, CAT,
PPM1E, FAM177A1, GSTA1, RAPH1, MEF2C, CLEC18B, NRXN3, NUPR1, MAOA, ARSG, RASSF6, PRKD1, FRMD5, PARD3B, PHACTR1, CCL20, TMED10, GBP3, EVA1C, MAFF, LRRC37A2, PDE1A, ADGRF5, MST1R, CHDH,
PIK3R1, SIRT5, MGAM2, OMA1, KIAA0319, CD55, EEF1E1, ENPP5, FYB2, SLC16A7, PPARGC1A, WWP1, ZKSCAN8, NAV3, FHIT, CPEB3, CLEC18C, CREBRF, ZFYVE28, AHCYL1, MCTP1, IGFL4, AKT3, METTL4, AP4S1,
EFNA1, OVOL2, EPHX1, AGTR1, PRKAA2, LPCAT3, NTRK2, WDR48, GMDS, TRPM6, DIRAS2, CFAP92, CUBN, PRSS3P2, FOCAD, ZNF318, NEU1, ZFP3, NUTM2B, DDR2, NEDD4L, LOXL1, ALDH2, HOMER2, ESRP1,
NPM2, NR1D1, CTNNA2, ABHD4, LGALS3, NHSL3, RILPL2, ADAM20, ARL15, DNAH5, ROCK1, MOAP1, DNAAF11, SPIRE2, ZXDA, IL1RAPL2, PLEK, ATP9A, PRSS3, KDM4C, AKR1C3, CCPG1, CHRFAM7A, TNFRSF10D, SLC44A5,
STOM, RAB40AL, MCOLN3, ESRRG, ERN1, PAX6, TRIQK, PLLP, ACOXL, BLTP3A, MROH2A, MTHFD2, PAIP1, LRRC37B, PTCHD1, SUCO, TMEM63A, DAPK2, CDH2, SOX9, CTIF, RSBN1, SETD5, NFX1, MYO6,
SEMA3C, LGR5, CMYA5, FAM78B, MYRIP, SLC43A1, HOXA13, CNTLN, DOCK8, CSRNP1, PRTG, SLITRK6, CP, STK17B, NR2F2, GADD45G, ALDH3A1, ISG20, DRC11, DEGS2, CAPN8, ARHGAP29, AASS, TMEM238L, ARHGAP6,
SELENBP1, CPPED1, SNED1, WNK2, CYB5A, LIMD1, PPP3CC, ASNS, SLC25A29, SFMBT1, PHOSPHO2, RCAN1, NR2F1, CDCA7L, HHAT, HDAC9, ERO1B, PCDHAC2, UGCG, SULT1C2, MIB1, ATP6V0B, BANK1, SEL1L3, STARD13,
UBE2R2, SNX16, CELSR1, BMERB1, SIX4, NRP2, UBAP1, SIM2, CTAGE9, UQCC2, CPD, GLDC, TOGARAM1, NFKBIZ, PLEKHH2, LPIN1, PPP1R15A, RGS6, STON1, DRAM1, UGDH, TGFBR3, NXPH4, NR2E1, EFNA5,
GSTA5, SLC4A4, NIM1K, PELI2, IGFBP5, FZD4, ZNF281, SIX1, SRGAP2, TMEM125, SHTN1, TTC6, DCLK2, TMEM45B, GLI1, GMPPB, MAP3K14, SLC7A11, SLC25A51, PAPSS2, ERMP1, ST6GALNAC1, SELENOK, NUTM2F, ARHGAP5,
ADGRG2, PGM2L1, EML5, SHISA9, ARNT, PHF3, FRY, LACTB, ONECUT2, FUT8, FOS, CYP39A1, FRK, PIK3R3, EYA4, HIVEP3, COLEC12, ZDHHC11, SYDE2, SYT14, VEGFA, CATSPERE, DENND4C, TMEM260, SORBS1,
SLC35F6, LIFR, ARFGAP3, SLIT2, ZFYVE9, TM2D3, CDC42BPA, MISP, JUNB, CDC50B, CREB3L3, SLC26A9, PAX9, STC2, HSPB1, ZDBF2, RNF115, DMAC1, MUC1, DPP10, CBX7, SNCAIP, RSL24D1, PEX19, PTPRG,
ST3GAL1, TNFRSF11A, CDKN2C, CNRIP1, ALAS1, FAM174B, ARRB1, CACNA2D1, GADD45B, TRIM31, RAB27A, EXPH5, ARHGAP25, SLC1A1, GNE, MPP1, GCLC, DDX59, LY9, PATJ, ZSWIM5, RARRES1, ZFP36L1, PAPPA, EMILIN2,
PTGR1, TBXAS1, SMIM31, ELF3, AUTS2, ATP7B, SP9, DCP1A, SCN11A, SCARA5, VEGFC, PTP4A2, MDM4, STBD1, DRD1, HSPA9, MYLIP, PLS1, NPC1, B3GALT5, CEMIP2, UTP14A, RBP4, CA8, TBC1D2B,
HEATR5A, NRK, OSBP2, RNF144B, CAPN3, PHIP, INSR, TNFRSF10C, CLIP4, GJA5, ANK1, TCEA1, PTGER4, HDHD3, HS2ST1, PDLIM3, LRCH2, TPH1, LHX4, ALDH7A1, SYNE2, SLC5A7, ESR1, RGS16, EPB41L4A,
EIF4A2, TOX, JADE1, ERBB4, RPL15, CPT1A, TMPRSS2, RAB40A, GBP2, TPCN1, UBE2E2, IER2, SPRY1, SLC16A14, TRIL, C5, CCDC107, MAL2, CLDN4, PRR15L, ENTPD6, TRMT5, PLIN2, PDGFC, NALF1,
RPL30, CEP85L, CCDC68, ABCG2, RRAGC, CHKA, CLINT1, SMIM23, LINC02210-CRHR1, SMCHD1, SLC25A52, PLEKHS1, NWD1, NEBL, RALGPS2, RPRM, DUSP4, KANK4, CLEC18A, CNTN3, TSPAN15, GSR, RNF125, TGFB3, AZIN1,
ZBTB18, PHGDH, PDGFRL, TNFRSF19, TRIM69, EEF1D, SLC26A5, NETO1, PLA2G6, POLN, FFAR4, CCDC92, CLIC6, RNF43, CCNJL, DCLK1, EGR2, ZFP14, CTH, ZXDB, CNIH3, DEFB1, SLC35A3, CYP3A5, SMIM19,
RNF103, PDE4B, OGT, LRRC8D, PNMA2, ILDR1, TRIM23, ANKRD29, LUZP2, SNURF, ANTXR2, KCNE3, CNKSR3, FIBCD1, ARHGEF6, SLC19A2, NBEAL1, NUCB2, SOX13, NBEA, LPIN2, DENND1B, PRSS1, RAB40B, LIMCH1,
USH2A, MPEG1, EMC2, ABHD3, MGAM, RFX3, NUDT4, ZCCHC24, NSMCE2, BCL6, ENPP1, CUEDC1, NUTM2E, RPS6KA5, GATM, TAB2, TOB1, GAB2, PCLO, NKX2-1, FAM110B, PPP2CB, NT5DC3, GCNT1, STON1-GTF2A1L,
GPR146, SCN8A, VASH1, RPL21, JMY, ZFP36, BFSP1, CENPV, KLHDC7B, ANKRD12, NEK4, ISY1, NRG1, FBXO25, ACKR2, WNT5B, TLE1, SSBP2, SYBU, OSR1, OSR2, NRG4, UNC5B, FAT4, PMAIP1,
KLF15, ATP8B4, KCNK5, EZH1, LONRF3, MAP2, CTAGE8, FBXO32, EEF1A1, MBOAT1, EXOC6, GFPT1, IRAK3, UTP14C, CTAGE6, FAM43A, RNF38, VWA3A, QTMAN, MB, SLC34A2, IRS4, RUNX1T1, COL6A3, POPDC1,
CRIP3, NUTM2G, NAALADL2, ATG10, SRD5A2, ALOX5, DTNB, RND3, MYO16, PABPC1, SLC25A36, AKAP6, SLC28A1, EPB41L1, COLGALT2, ZCWPW2, FER1L6, CACUL1, PROX1, ZBTB10, TMEM59, KLHL35, TMCC3, PLPBP, VILL,
XBP1, RPS6, LRATD2, ST7L, NKAIN3, DENND5B, CTAGE15, CSDE1, CRABP1, NRP1, PKIB, FAM167A, GLDN, WDR45B, PCMTD1, HNF4G, ZNF880, FRAT2, THRB, RANBP6, ROR1, LOX, CRACDL, TOX2, ZNF397,
ABCC8, SPPL2A, IGF1, GOLGA4, NRF1, HSPA1B, NLGN1, PDP1, SLC12A2, GNG4, CLCN1, ABCC3, LBR, CDKN1B, P2RX4, PHF21B, GPATCH8, CASR, SLCO4C1, TESK2, BMP3, MCIDAS, SIX2, EPS8L3, DPYSL2,
EEF1A1P5, LXN, MYO5C, CDYL2, PRKG2, RPL22L1, PRUNE2, THSD7A, CDC14A, GSTA3, PDE8A, TPPP, ANXA5, PRKAR2B, MAN1A1, UAP1, PBRM1, TUBE1, PTPRH, SHISA5, TCAIM, COP1, GCNT2, ZDHHC11B, PRSS2,
PPIB, BNC2, SSR1, TRIB3, SLC28A3, NPNT, NOVA1, LRRC37A3, ANXA3, ISY1-RAB43, PGM3, MUC3A, SH3GL2, ADAMTS1, TMEM170B, NT5M, GPX2, GTF3A, LRRN2, ZFYVE26, RORA, AMOT, SHROOM1, STK40, DEPTOR,
SLC26A7, NFE2L1, BICC1, CDON, IGSF11, GRB14, GPD1L, UHRF2, FEZF1, TLCD5, TIPRL, RAPGEF4, PACRG, TMEM61, AIM2, SORBS2, GTF2IRD2, KLF6, MAN1A2, RPS27L, PITX2, OTULINL, ETS1, IMPG2, SLC45A4,
MGAT4A, TRAPPC6B, CACNB4, ACHE, ABHD11, CCBE1, PIAS1, FOXP2, PHACTR4, POMK, DENND3, PRKCD, SMDT1, FERMT2, MITF, BCL2, LLGL2, GOLM1, ZNF322, RNF180, NTN4, THBS1, MUTYH, RASGEF1A, ST6GAL1,
SLC9A7, NPAS3, BCAT2, PHTF2, ARHGEF2, TNFRSF10A, STEAP1, CA10, BICDL1, ATP6V1C1, MIA3, RPS29, LHX9, TEX22, TRIM2, ZDHHC1, PPP1R3C, TMTC1, SYTL2, FRRS1, SGPP1, NEDD9, PALS2, DNHD1, LMAN1,
NALCN, MIA2, ZSCAN18, SIM1, NR4A2, IGFL2, CD101, TSPAN12, ACADM, DIXDC1, TMEM47, OXTR, DEPP1, GNA14, AMN, PTGER2, MBIP, RPL5, ATP8B2

Set: PMC10015223-can-22-1444 Supplementary Data 2 suppsd2.xlsx-RT4-FOXA1 Peaks Context1 2-Nearest Ensembl FOXA1
Study: PMC10015223
